Organism: Homo sapiens
Source: ChEA3 tissue library, cervix
Content: genes co-expressed with the factor in samples of this tissue

Co-expressed genes (300):
HSPB7, PLIN4, INPP5J, AL034550.1, POLRMTP1, LRFN1, SOX18, FOXO6, RP1-169K13.3, NKX2-8, RTN4R, SELENOO, RARG, AC009133.22, WNT6, MAFA, MMP15, CTD-2410N18.5, CCDC116, MNX1, ATG4D, MRPL23, CACNG3, GALR3, AC009065.1,
NKX2-1, DLX3, IL17REL, SRIP3, RHOV, EFNA2, FOXL2, USP2, CBX4, SLC25A22, RP11-80H5.5, CASKIN2, ADAT3, ABCC11, CALY, CBFA2T3, KREMEN2, IGSF8, MEIOSIN, SLC25A1, RPLP2P1, TRIM47, POR, SELENOM, HPD,
ADAMTSL5, FAM171A2, MKRN4P, RBMXL2, RP11-342M3.2, RP11-425L10.1, GAS2L1, CH507-9B2.2, IRX3, SNCG, TRIM6-TRIM34, OTOF, LY6E, PITX3, RTN4RL1, AC009299.5, RP11-352E6.2, ABTB2, BPIFB4, NRARP, S1PR5, WBP2, SBK2, ALKBH7, CTC-554D6.1,
PVRIG2P, MLF2, DUSP8, AMH, CITED4, LYPD3, FAM78A, PAK4, NICOL1, RP5-1061H20.3, CCDC169-SOHLH2, PHYHIP, FZD2, XTBD1P1, PLPPR2, BPIFA2, PRSS56, CYCSP6, CTB-162E12.1, RWDD4P2, RP11-313M3.1, DNMT3L, IMPDH1P10, BARX1, PNPLA2,
DRD4, CXXC1, PRR7, CTXN1, LRRC26, ATP6V0C, OAF, CLIC3, RNF126, REEP6, DNMT3B, ETV2, ZNF296, XAB2, RP11-831H9.11, FBXL15, RPLP2, PRTN3, SYT7, OTX1, RHBDL1, GPS1, PRRX2, ESPN, AC003006.7,
LMTK3, URGCP-MRPS24, CCNO, PACSIN1, CAMK2N2, MCAT, ZGLP1, ICAM5, MRPL41, NR2F6, TUBB8P5, SAP25, ISL2, BICRA, RPL18AP15, PTGES3L-AARSD1, EMC6, C6orf136, UNC119, ADM5, RP11-159J3.1, GRINA, SORCS2, NYX, MIF,
SYNGR3, EGLN1P1, TMEM160, RTN4RL2, RPRM, TESK1, GJD3, SHANK3, NKD2, CSAG4, SCYL1, TLX3, HEY2, FAM174C, GPX4, ROGDI, DEAF1, RTEL1P1, SMIM1, DCXR, IRF2BP1, MGAT5B, GRIN2D, POLDIP3, CHCHD10,
RP11-419C19.3, ELANE, MRPS34, NHLH1, HOXD4, DAGLA, SGCA, TFAP2A, EPS8L2, TMX2-CTNND1, RPL36, GAMT, TLE2, RPS16P9, RP11-571M6.15, ERF, CDR2L, FZD9, ASS1P4, RPL18P13, DMPK, GOLGA8F, MRPL38, CBX8, PRICKLE3,
PEBP4, PDXP, INPP5E, PLA2G3, ZNF628, UNK, CTU1, HOMER2P1, NECTIN2, RP11-317N8.4, YIF1B, SALL4P1, ROR2, NME4, GIP, PRMT7, BAHCC1, PWWP2B, CPLX1, MTND1P15, JSRP1, FYN, LTBR, PPIAP22, MAPK4,
USP5, C1QTNF8, CAMSAP3, CELSR2, PHLDA2, TRADD, RP11-174O3.1, KLF18, METTL26, CTD-2008P7.6, B4GALNT4, AMHR2, RP11-529A4.4, IQSEC2, RTN2, PXDC1, QRICH1, OSBPL5, RP1-179P9.3, RP1-4G17.5, ZC3H3, MSMP, SDF2L1, STRN4, RP11-550C4.4,
POLRMT, SPDYC, NAA38, EVI5L, SYCE3, REXO1, ALG3, SERPINH1, ZNF213, TSEN54, LDB1, CKB, CLPTM1, MAP1S, HOXD11, IRX5, CTC-435M10.3, SYMPK, MT-ND4, CTAG2, AC009336.19, PIK3R2, REPIN1, RANBP3, FSTL3,
MAP2K7, TRIP10, FAM8A6P, BIN1, MAPK7, GCAT, ITPKA, PTBP1, PWP2, AC005014.5, TEAD4, INO80B, GAS2L2, KIF12, CROCCP1, LEFTY1, BORCS6, MTND5P16, COMTD1, ANKRD9, RHOT1P3, DDX54, CD70, MRPL4, LLGL2

Transcription factor: CEBPA (CCAAT enhancer binding protein alpha)
